Organism: Homo sapiens
Source: Enrichr library PFOCR Pathways 2023
Set type: genes read from a pathway figure of a published paper
Resource: https://pfocr.wikipathways.org/

Genes (327):
ACHE, ACSS1, ACSS2, ACY1, ACY3, ADA, ADH1A, ADH1C, ADH4, ADH6, ADH7, ADORA1, AGER, AGT, AHCYL1, AHCYL2, AHSP, ALAD, ALAS2, ALDH1A2, ALDH1A3, ALDH1B1, ALDH2, AMD1, AMD1P2,
ANK3, APIP, APOC1, APOE, APP, AQP1, AQP8, ARF1, ARF6, ARG1, ARRB2, ARX, ASPA, ATP1A1, ATP1A2, ATXN2, AUTS2, BGLAP, BGLAP2, BGLAP3, BMP6, C3, CACNA1D, CACNG2, CANX,
CARD11, CARF, CARTPT, CASK, CASP1, CASQ1, CAT, CAV1, CAV2, CCND1, CCNE1, CD14, CD36, CDK2, CDK4, CEP112, CFTR, CHAT, CHRNB2, CIDEA, CKB, CKM, CKMT2, CLU, CNGA1,
CNGA2, CNGA3, CNGB1, CNTN2, CNTNAP1, CNTNAP2, CNTNAP4, COMT, CPOX, CRH, CRHBP, CRLF1, CRTC1, CXCL12, CYGB, CYP2E1, DAB2IP, DAGLA, DAGLB, DARS1, DGKI, DIO1, DIO2, DIO3, DLG1,
DLG2, DLG3, DLG4, DNM2, DNMT3A, DPP4, DRD1, DRD2, DSC2, DSG2, DSP, DUOX1, DUOXA2, EDN1, EDN3, EIF2AK1, ENSA, ENTPD6, EPB42, EPO, ERCC1, ERCC2, ERCC3, ERCC5, ERMN,
F2, FADD, FAS, FBP1, FECH, FEN1, FGA, FOXE1, FYN, GAD2, GAMT, GATM, GHR, GJA1, GJC1, GLRA1, GLRA3, GLRB, GNA12, GNA13, GNAS, GNAT2, GNMT, GNRH1, GPHN,
GPX1, GPX7, GUK1, HAO1, HCN1, HCN2, HCN4, HIF1A, HMBS, ICMT, ID2, IGF1, IL10, IL1B, INHA, INHBA, IRAG1, JAK2, JUP, KCNA2, KCNA4, KCNB1, KCNB2, KCNC1, KCNC2,
KCNC4, KCND1, KCND2, KCND3, KCNE2, KCNH2, KCNIP2, KCNJ10, KCNJ11, KCNK18, KCNK2, KCNK4, KCNMA1, KEL, KLF4, KLHL17, KLHL41, LCT, LDB1, LEP, LRRK2, LSAMP, MAG, MAGI2, MAGI3,
MAOA, MAP2K1, MAT2B, MC1R, MC3R, MED1, MEF2C, MIP, MMP3, MPP1, MPP2, MPP3, MRI1, MSTN, MT3, MTA1, MTHFR, MTMR4, MTR, MTRR, MYH14, MYOD1, NAGLU, NCMAP, NCOA2,
NFIB, NLGN1, NLGN2, NLGN4X, NLGN4Y, NMS, NOS1, NPPA, NPTX1, NPY2R, NRXN2, NRXN3, NTRK1, NUAK2, OCLN, OLFM1, OPRL1, OPRM1, OXTR, P2RY11, PAH, PALM, PARK7, PAX7, PDE3A,
PEMT, PICALM, PINK1, PKP2, PLCB1, PPARD, PPARG, PPARGC1A, PRKAB1, PRKACA, PRKAG2, PRKAG3, PRKCE, PRMT1, PTEN, PTH, PTPN11, QDPR, RABGEF1, RAPGEF2, RAPSN, RASA1, RASGRF1, RDH13, RELN,
RER1, REST, RIC3, RNASE4, RNF207, RS1, RYR2, SCN10A, SCN2A, SDF4, SHANK1, SHANK2, SIRT2, SLC17A7, SLC18A1, SLC24A1, SLC24A3, SLC4A10, SNAPIN, SNCA, SNX3, SOD1, SORCS3, SOX15, SPTBN4,
SRPX2, STAR, STX7, STXBP1, SYP, SYT7, SYT9, TET2, TH, THBS1, TNNI3K, TNR, TPO, TRAF2, TRPM7, TSEN15, TSEN2, TSEN34, UBQLN2, UGT3A2, UNC119, USP2, WLS, YWHAE, ZP3,
ZP4, ZPR1

Set: PMC6826333 F1
Study: PMC6826333
